Set: Destabilization of mRNA by butyrate response factor 1 (BRF1)
Species: Homo sapiens
Database: Enrichr library BioPlanet 2019
Set type: genes taking part in a curated pathway
Resource: https://tripod.nih.gov/bioplanet/

Genes (19):
- EXOSC5 (exosome component 5)
- ZFP36L1 (ZFP36 like 1 zinc finger CCCH-type)
- DIS3 (DIS3 exosome endoribonuclease and 3'-5' exoribonuclease)
- EXOSC9 (exosome component 9)
- EXOSC3 (exosome component 3)
- EXOSC8 (exosome component 8)
- AKT1 (AKT serine/threonine kinase 1)
- TNPO1 (transportin 1)
- ZFP36 (ZFP36 zinc finger CCCH-type)
- EXOSC4 (exosome component 4)
- MAPKAPK2 (MAPK activated protein kinase 2)
- DCP2 (decapping mRNA 2)
- EXOSC6 (exosome component 6)
- EXOSC1 (exosome component 1)
- EXOSC7 (exosome component 7)
- YWHAB (tyrosine 3-monooxygenase/tryptophan 5-monooxygenase activation protein beta)
- EXOSC2 (exosome component 2)
- DCP1A (decapping mRNA 1A)
- XRN1 (5'-3' exoribonuclease 1)
